Organism: Macaca mulatta
Source: Gene Ontology annotations
Aspect: molecular function
Further genes annotated only to more specific terms: 444
Evidence codes: IEA electronic annotation

Genes annotated directly: enables, IEA (14):
ATG10, ATG3, RNF139, RNF14, UBE2A, UBE2B, UBE2C, UBE2G1, UBE2G2, UBE2I, UBE2L6, UBE2M, UBE2T, UBE2U

GO term: ubiquitin-like protein transferase activity
Catalysis of the transfer of a ubiquitin-like from one protein to another via the reaction X-ULP + Y = Y-ULP + X, where both X-ULP and Y-ULP are covalent linkages. ULP represents a ubiquitin-like protein.
Identifier: GO:0019787
Synonyms: small conjugating protein transferase activity
Parent terms: is a aminoacyltransferase activity; is a catalytic activity, acting on a protein
Child terms with annotated genes: ubiquitin-protein transferase activity (435); Atg12 transferase activity (2); NEDD8 transferase activity (8); SUMO transferase activity (20); ISG15 transferase activity (4); ubiquitin-like protein conjugating enzyme activity (44); ubiquitin-like protein ligase activity (393); UFM1 transferase activity (2)
